# Short forearm

Organism: Homo sapiens
Source: Human Phenotype Ontology gene annotations

Underdevelopment of both forearm bones, the ulna and the radius, resulting in a shortened forearm.

Genes with this phenotype in their diseases (2):
- RBM8A (RNA binding motif protein 8A): thrombocytopenia-absent radius syndrome (OMIM:274000, 1/1)
- TBX5 (T-box transcription factor 5): Holt-Oram syndrome (OMIM:142900, 1/1)

Identifier: HP:0005773
Synonyms: Hypoplasia of both radius and ulna
Parent terms: is a Forearm undergrowth
